SLC37A4 (Homo sapiens): relations recorded in MSigDB transcription factor motif sets

SLC37A4 has its expression controlled by ATP12A; CBFA2T2; CBFA2T3; GTF3A; HIF1A; HNF1A; HOXA4; LHX3; MECOM; MYOG; PAX4; PITX2; RUNX1; TCF3; VSX1; ZEB1.